# familial adenomatous polyposis

Organism: Danio rerio
Source: Alliance of Genome Resources disease annotations
Evidence codes: IEA electronic annotation; TAS traceable author statement

An intestinal disease that is characterized by predisposition to colon cancer.

Associated genes (10):
- ihha (Indian hedgehog signaling molecule a): marker via orthology, IEA based on IHH (Hsa)
- csnk1a1 (casein kinase 1, alpha 1): implicated via orthology, IEA based on HRR25 (Sce)
- apc (APC regulator of WNT signaling pathway): implicated, TAS (hu745) PMID:32467235 | implicated via orthology, IEA based on Apc (Mmu)
- plcg1 (phospholipase C, gamma 1): marker via orthology, IEA based on PLCG1 (Hsa)
- ihhb (Indian hedgehog signaling molecule b): marker via orthology, IEA based on IHH (Hsa)
- csnk1e (casein kinase 1, epsilon): implicated via orthology, IEA based on HRR25 (Sce)
- csnk1db (casein kinase 1, delta b): implicated via orthology, IEA based on HRR25 (Sce)
- axin2 (axin 2 (conductin, axil)): marker via orthology, IEA based on AXIN2 (Hsa)
- mutyh (mutY DNA glycosylase): implicated via orthology, IEA based on MUTYH (Hsa)
- csnk1da (casein kinase 1, delta a): implicated via orthology, IEA based on HRR25 (Sce)

Further genes annotated to more specific terms (5):
apc2, bmpr1aa, bmpr1ab, msh3, nthl1

Identifier: DOID:0050424
Synonyms: adenomatous colonic polyposis; adenomatous intestinal polyposis; adenomatous polyposis coli; Adenomatous Polyposis Colus; Adenomatous Polyposis of the Colon; APC
Parent terms: is a autosomal genetic disease; is a Cronkhite-Canada syndrome; is a Adenomatous Polyps; is a Hereditary Neoplastic Syndromes; is a Colorectal Neoplasms
Child terms with annotated genes: familial adenomatous polyposis 1 (2); familial adenomatous polyposis 2 (1); familial adenomatous polyposis 3 (1); familial adenomatous polyposis 4 (1); hereditary desmoid disease (1); hereditary mixed polyposis syndrome (2)
